GO term: positive regulation of vascular associated smooth muscle cell apoptotic process
Species: Sus scrofa
Database: Gene Ontology annotations
Description: Any process that activates or increases the frequency, rate or extent of vascular associated smooth muscle cell apoptotic process.
Identifier: GO:1905461
Synonyms: positive regulation of vascular smooth muscle cell apoptotic process; positive regulation of VSMC apoptotic process; up regulation of vascular associated smooth muscle cell apoptotic process; up regulation of vascular smooth muscle cell apoptotic process; up regulation of VSMC apoptotic process; up-regulation of vascular associated smooth muscle cell apoptotic process
Parent terms: is a positive regulation of smooth muscle cell apoptotic process; is a regulation of vascular associated smooth muscle cell apoptotic process
Regulates: positively regulates vascular associated smooth muscle cell apoptotic process
Aspect: biological process
Evidence codes: IEA electronic annotation

Genes annotated directly (3):
- MFN2 (mitofusin 2): involved in, IEA
- SOD2 (superoxide dismutase 2): involved in, IEA
- E2F3 (E2F transcription factor 3): involved in, IEA
